# abnormal B cell calcium ion homeostasis

Organism: Mus musculus
Source: Mouse Genome Informatics, Mammalian Phenotype annotations of single-gene genotypes

any anomaly in the processes involved in the maintenance of an internal equilibrium of calcium ions within the B cells

Genes whose perturbation gives this phenotype (14):
- Ms4a1 (membrane-spanning 4-domains, subfamily A, member 1): Ms4a1<tm1Tft>/Ms4a1<tm1Tft> PMID:14688067
- Btk (Bruton agammaglobulinemia tyrosine kinase): Btk<tm1Gsv>/Y PMID:15331445
- Lax1 (lymphocyte transmembrane adaptor 1): Lax1<tm1Wz>/Lax1<tm1Wz> PMID:15843560
- Plcg2 (phospholipase C, gamma 2): Plcg2<tm1Jni>/Plcg2<tm1Jni> PMID:12446777
- Niban3 (niban apoptosis regulator 3): Niban3<tm1Jyw>/Niban3<tm1Jyw> PMID:31412363
- Cd22 (CD22 antigen): Cd22<tm1Msn>/Cd22<tm1Msn> PMID:8864124; Cd22<tm1.1(CD22)Lnit>/Cd22<tm1.1(CD22)Lnit> PMID:22965838
- Sppl2a (signal peptide peptidase like 2A): Sppl2a<tm1Basc>/Sppl2a<tm1Basc> PMID:23267015
- Dok3 (docking protein 3): Dok3<tm1Kplm>/Dok3<tm1Kplm> PMID:17363732
- Cd72 (CD72 antigen): Cd72<tm1Jrp>/Cd72<tm1Jrp> PMID:10549631
- Abl1 (Abl proto-oncogene 1, non-receptor tyrosine kinase): Abl1<m1>/Abl1<m1> PMID:19299624
- Mavs (mitochondrial antiviral signaling protein): Mavs<tm1Camb>/Mavs<tm1Camb> PMID:22105994
- Rgs1 (regulator of G-protein signaling 1): Rgs1<tm1Jhk>/Rgs1<tm1Jhk> PMID:15199133
- Plcl2 (phospholipase C-like 2): Plcl2<tm1Tta>/Plcl2<tm1Tta> PMID:14517301
- Pik3cd (phosphatidylinositol-4,5-bisphosphate 3-kinase catalytic subunit delta): Pik3cd<tm1Jni>/Pik3cd<tm1Jni> PMID:12446777

Identifier: MP:0014469
Synonyms: abnormal B cell calcium homeostasis
Parent terms: is a abnormal B cell physiology; is a abnormal calcium ion homeostasis
